Organism: Homo sapiens
Source: ChEA3 tissue library, all tissues
Content: genes co-expressed with the factor in samples of this tissue

Co-expressed genes (300):
STARD10 AKT1 EPN3 SMARCD2 NHSL3 GATA3 CLDN3 SACK1H CYB561 ESRP2 ALDH3B2 CORO1B RAB1B SSH3 XBP1 SPDEF CLDN4 KRT8 FOXA1 GNB2 HSPB1 CANT1 ST14 CDC42BPG GRHL2
BCAS3 CENPB THEM6 CDH1 APH1A TMEM132A IQANK1 PTPA PIEZO1 ERGIC1 BCAM CPT1A AP1M2 SLC2A4RG JUP HID1 HOXC13 SLC9A2 ELMO3 SPINT1 VPS37C EEF1A2 BCL9L GSE1 RP11-40A7.2
ADAM15 EPHB4 GRINA CERS2 KRT19 IGSF3 CNOT12 KRT18 NHERF1 PROM2 PLXNB2 RAB25 PPDPF ERBB3 PCNX3 NECTIN2 CREB3L4 ARRDC1 TFF1 SEC16A NPEPL1 TRIM37 SH3GLB2 MLPH NCOA3
TBC1D9B ANXA9 GIPC1 CEP170B PWWP2B GJD3 SLC25A10 RXRA ESR1 AKT1S1 ZNF217 MAZ SAPCD2 TBC1D9 NUMA1 CUEDC1 PRSS22 PPP1R16A RHOD CCDC85C RGL2 CCNP LSR INTS1 TRAF7
SCRIB DDR1 SREBF1 PRLR IRAK1 PREX1 EIF4G1 CAPN1 TMPRSS13 LLGL2 G6PD RHPN1 GREB1 SLC4A2 RBBP8NL NACC1 N4BP3 BLTP2 AP1S1 NHERF2 PKP3 DVL3 TJP3 SULF2 MYO5C
SYNGR2 ENTPD2 IL17RC OGFR CACNG4 CLUH KREMEN2 LURAP1L INPPL1 P2RX2 CAMSAP3 MARK2 MCCC2 FKBP4 ESRRA TTC39A LRP5 ANAPC2 MUC1 TMEM184A RUSF1 MYO1C RTN4RL1 ADRA2C ARHGEF16
PIP GAA TNRC18 PTPRF SMG5 SOWAHB TAOK2 CSDE1 CAPNS1 SLC39A7 VWA1 ABCD1 FASN ARF3 ZNF768 RHBDF1 ERF MBTPS1 UBE2Z HOXC11 ATP6AP1 TBX2 TMEM63B ANKRD52 ADCY6
USP32 MXD4 RPS6KB1 CNNM4 UPF1 KRT80 PACSIN3 VANGL1 H2AJ EEF1D HELZ2 REPIN1 P4HB TSPAN15 NPDC1 BAG6 EPS8L2 PGAP6 PIK3R2 HMG20B SPATA20 EEF2 GPAA1 PGR PSMD6
SLC27A4 FBRS TRPS1 PRPF19 HDGF RP11-5A19.5 TMC4 SPR TSPAN17 SCYL1 SPTSSB PFKL ZNF865 BICDL2 PRSS8 RPS2P5 TMEM129 JPT2 U2AF2 DEGS2 ALDH4A1 C8orf82 RAI1 ZNF687 DNPEP
CDC42BPB LRRC26 NECAB3 MAPKAPK2 MAP3K11 SCAF1 CHMP1A PRRC2A TACSTD2 TADA3 TRIM28 SLC52A2 IPO4 ELF5 SPINT2 GCN1 MYH14 TRAF4 DYNC2I2 LRRC45 FBXL6 AKT2 MGAT4B SLC26A1 SEMA3C
IRX5 RARG COPG1 RHOC GANAB VAV2 BRF1 SLC29A2 GTPBP6 AGRN BOK STUB1 PAK4 TM7SF2 WWC1 CGN DOK7 RNF187 AMDHD2 SULT2B1 FGFRL1 PRKCSH FAM120A EPS8L1 EMP2
CPSF1 ASCL2 NELFB RAB35 CACNA1H AGPAT3 ITPK1 ENSA CLDN7 EIF3B MOGS HDLBP FBXL19 CBX4 RPS6KA4 MAFK CELSR1 C9orf152 EEIG1 MAN1B1 SRMS RABEP2 CTDSP1 FBRSL1 TRMT61A

Transcription factor: ZBTB42 (zinc finger and BTB domain containing 42)
